Disease: cerebellar ataxia type 43
Species: Homo sapiens
Database: Rat Genome Database disease ontology annotations
Description: An autosomal dominant cerebellar ataxia characterized by adult-onset, slowly progressive, gait and limb ataxia, often associated with peripheral neuropathy typically affecting the motor system that has material basis in heterozygous mutation in MME on chromosome 3q25.2.
Identifier: DOID:0111745
Synonyms: SCA43; spinocerebellar ataxia 43
Parent terms: is a autosomal dominant cerebellar ataxia
Evidence codes: IAGP association of genotype and phenotype

Genes annotated directly (1):
- MME (membrane metalloendopeptidase): IAGP from ClinVar; IAGP from OMIM; IAGP from ClinVar PMID:20692264; 1 more
